# autosomal dominant intellectual developmental disorder 3

Organism: Xenopus laevis
Source: Alliance of Genome Resources disease annotations
Evidence codes: IEA electronic annotation

An autosomal dominant intellectual developmental disorder that has material basis in an autosomal dominant mutation of the CDH15 gene on chromosome 16q24.3.

Associated genes (2):
- cdh15.S (cadherin 15 S homeolog): implicated via orthology, IEA based on CDH15 (Hsa)
- cdh15.L (cadherin 15 L homeolog): implicated via orthology, IEA based on CDH15 (Hsa)

Identifier: DOID:0070033
Synonyms: autosomal dominant mental retardation 3; autosomal dominant non-syndromic intellectual disability 3; CDH15-RELATED CONDITION; INTELLECTUAL DISABILITY, AUTOSOMAL DOMINANT 3; MRD3
Parent terms: is a autosomal dominant intellectual developmental disorder
